# adenoid hypertrophy

Organism: Xenopus tropicalis
Source: Alliance of Genome Resources disease annotations
Evidence codes: IEA electronic annotation

An upper respiratory tract disease characterized by the unusual growth of the adenoid tonsil; has symptom snoring, has symptom hyponasality, has symptom otitis media with effusion, has symptom mouth breathing.

Associated genes (5):
- LOC100496615 (sialic acid-binding lectin): marker via orthology, IEA based on Rnase3 (Rno)
- rnase4 (ribonuclease A family member 4): marker via orthology, IEA based on Rnase3 (Rno)
- tgfb1 (transforming growth factor beta 1): marker via orthology, IEA based on Tgfb1 (Rno)
- tnf (tumor necrosis factor): marker via orthology, IEA based on Tnf (Rno)
- XB5802829 (amphinase-4-like): marker via orthology, IEA based on Rnase3 (Rno)

Identifier: DOID:0060311
Synonyms: adenoidal hypertrophy; enlarged adenoids
Parent terms: is a upper respiratory tract disease
